Organism: Homo sapiens
Source: miEAA, GO Annotations indirect mature

microRNAs (11):
hsa-miR-1236-3p, hsa-miR-1915-3p, hsa-miR-193b-3p, hsa-miR-340-3p, hsa-miR-3918, hsa-miR-4685-5p, hsa-miR-6515-3p, hsa-miR-6764-5p, hsa-miR-6827-3p, hsa-miR-6837-5p, hsa-miR-7977

microRNA set: neurotransmitter receptor cycle (GO:0099627)
